ZNF142 (zinc finger protein 142)
Homo sapiens, ChEA3 tissue library, pancreas

Content: genes co-expressed with the factor in samples of this tissue

Co-expressed genes (300):
ZNF335, SRCAP, PHF12, NDOR1, KMT2B, XRCC3, GGA3, PPP1R13B, LRRC14, MAU2, TEPSIN, CRTC2, RNF31, RP11-384K6.6, RP11-274B21.2, CPSF1, FHOD1, HGS, ATP13A1, PPIL2, RIPOR1, SIN3B, DHX34, SUPT6H, DENND4B,
ATXN2L, DCAF15, FAAP100, ZMIZ2, DVL3, MED15, MED12, AGAP5, UCKL1, KAT2A, SMPD4, AC138969.4, PTPN23, CICP14, ANAPC2, SNAPC4, AC093838.4, REXO1, CEP170B, MIGA2, ZDHHC8, ZNF707, WDR81, EHMT2, HDAC7,
POLM, TJAP1, JRK, RFX1, TSC2, HSF1, MED24, MAST2, TONSL, AGAP4, ABCC10, PPRC1, FBXL6, ABHD17AP1, VAC14, PRR12, SAMD10, XAB2, ANKMY1, USP21, EML3, BRF1, PKD1P6, CLCN7, SLC8B1,
TAF1C, NRBP2, LZTR1, TRIM11, POLRMT, TBC1D10B, AGAP6, BOP1, NUMA1, ZNF276, NPIPB5, MROH1, MNT, NOD1, DTX2P1, DHX38, EDC4, CAPN15, TRAPPC14, GTF2IP12, TRMT1, PACS2, INPPL1, SRRM2, INPP5E,
ARHGEF1, SYMPK, STK25, NPIPB3, ARHGAP39, TSNARE1, SPATA20, WDR90, SIRT7, FBXL18, YJEFN3, PLD2, OSBPL5, RHBDF2, DGKQ, DPP9, ATG2A, RP11-291L22.9, MTA1, TRABD, CAPN10, TRMT2A, MAP2K7, CACTIN, TMEM259,
TYK2, AC145212.2, DDX11, RP11-274B21.4, HMGXB3, RTEL1, LIME1, PNPLA2, FRS3, SSH3, GRK2, ARHGAP27, NEURL4, RP11-484D2.3, TRAF2, NPIPA1, DGCR8, RNF123, ZNF517, CCHCR1, HDAC10, CNOT3, MST1R, DDX51, VARS2,
FHIP2B, RP11-274B21.3, CLASRP, MYO9B, IGHMBP2, STK36, FAM193A, DGAT1, SCRIB, KIFC2, SMARCC2, ENGASE, CRAMP1, ADAM15, GTF2IP20, CLN6, KMT2D, C1orf159, DGKZ, SRRT, RP11-22B23.1, LRSAM1, ANKRD11, SLC9A8, SPRN,
PPP1R10, FBF1, SMG9, SF3A2, CLCN2, NUMBL, SBNO2, RTEL1-TNFRSF6B, LMF2, RHOT2, SPOUT1, MEN1, CTDSP1, E2F4, MGRN1, DUS1L, SH3GLB2, WASH2P, UBALD1, SPPL2B, ACTMAP, AARS2, SLC26A6, RAB40C, SPDYE3,
TMCO6, SLC29A2, LY6G5B, SPDYE5, RP13-104F24.1, CXXC1, ZNF213, GSDMD, DOCK6, TNRC18, KRI1, DAGLB, ARAP3, ARRDC1, ATN1, SRC, WDR24, BICRA, SBF1, TBCD, NPIPA7, TEAD3, SPDYE16, TUBGCP6, MAPK8IP3,
STK11IP, SKIC2, BRAT1, TOP3B, AGAP9, ZNF598, NCLN, INTS11, MYO18A, DENND3, ZNF574, RPAP1, PACS1, AGAP3, PIDD1, PLA2G6, PHRF1, TNK2, RPS6KA4, FZR1, CARD10, RECQL5, CASKIN2, RFNG, RANGAP1,
PLCB3, AP5Z1, SH3GL1P3, HECTD3, PPAN-P2RY11, CDC37, PRKD2, TMC6, POLHP1, ZGPAT, CENPT, LRFN4, PIP5K1C, ULK3, NFKB2, PABPC1L, ADCK5, MLLT6, DNM2, MYO19, LRRC45, SELENOO, CTC-250P20.2, C15orf62, SGSH,
CLK2, EVPL, UBA7, PLXNB2, TAFAZZIN, CUL9, PILRB, RNPEPL1, LDB1, ARHGEF2, SDHAP1, E4F1, FLYWCH1, CABIN1, TRIP10, MTG2, IL4R, TTC31, GLI4, LLGL2, KLHL17, INTS1, ENTPD6, ITPR3, CNKSR1
